Organism: Homo sapiens
Source: Harmonizome dataset HuGE Navigator Gene-Phenotype Associations
Set type: phenotype
Association: gene-phenotype associations by automated GWAS curation
Measurement: genetic association by text-mining

Genes (8):
CXCR1, TIRAP, TLR4, TLR5, TLR1, TLR2, CXCR2, IRF3

Gene set: Bacteriuria
A urinary system disease which consists of the presence of bacteria in urine. (Human Disease Ontology, DOID_1412)
